Vasculitis, Leukocytoclastic, Cutaneous
Homo sapiens, Harmonizome dataset DisGeNET Gene-Disease Associations

Link: https://www.disgenet.org/browser/0/1/0/C0151436
Set type: disease
Association: gene-disease associations curated from genetic association studies
Measurement: genetic association by data aggregation from genome-wide association and other genetic association studies

Genes (18):
- ALK (ALK receptor tyrosine kinase)
- CFI (complement factor I)
- CX3CL1 (C-X3-C motif chemokine ligand 1)
- CX3CR1 (C-X3-C motif chemokine receptor 1)
- CYP19A1 (cytochrome P450 family 19 subfamily A member 1)
- EML4 (EMAP like 4)
- FCGR2A (Fc gamma receptor IIa)
- FCGR2B (Fc gamma receptor IIb)
- FCGR2C (Fc gamma receptor IIc (gene/pseudogene))
- GNLY (granulysin)
- GZMB (granzyme B)
- HLA-DRB1 (major histocompatibility complex, class II, DR beta 1)
- IL10 (interleukin 10)
- IL12RB1 (interleukin 12 receptor subunit beta 1)
- IL1RN (interleukin 1 receptor antagonist)
- MIF (macrophage migration inhibitory factor)
- TGFB1 (transforming growth factor beta 1)
- VWF (von Willebrand factor)
